Organism: Arabidopsis thaliana
Source: Plant Cistrome DAP-seq (O'Malley et al. 2016) (part 2 of 2)
Assay: DAP-seq on native, methylated leaf genomic DNA
Peaks: 14356
Target rule: peak summit from 1,000 bp upstream to 200 bp downstream of the gene start

Genes with a peak near their start, continued:
AT4G18440, AT4G18465, AT4G18520, AT4G18596, AT4G18690, AT4G18815, AT4G18840, AT4G18975, AT4G19050, AT4G19060, AT4G19160, AT4G19180, AT4G19200, AT4G19220, AT4G19360, AT4G19400, AT4G19410, AT4G19460, AT4G19570, AT4G19740, AT4G19830, AT4G19925, AT4G20040, AT4G20095, AT4G20150,
AT4G20160, AT4G20190, AT4G20300, AT4G20430, AT4G20760, AT4G20980, AT4G21240, AT4G21450, AT4G21520, AT4G21660, AT4G21700, AT4G21770, AT4G21780, AT4G21865, AT4G21895, AT4G21910, AT4G21920, AT4G22060, AT4G22160, AT4G22165, AT4G22170, AT4G22212, AT4G22214, AT4G22250, AT4G22305,
AT4G22513, AT4G22560, AT4G22730, AT4G22860, AT4G22980, AT4G23040, AT4G23350, AT4G23370, AT4G23380, AT4G23390, AT4G23432, AT4G23440, AT4G23520, AT4G23530, AT4G23870, AT4G24060, AT4G24175, AT4G24231, AT4G24300, AT4G24310, AT4G24320, AT4G24420, AT4G24430, AT4G24565, AT4G24710,
AT4G24970, AT4G25330, AT4G25433, AT4G25580, AT4G25835, AT4G25870, AT4G25980, AT4G26130, AT4G26280, AT4G26390, AT4G26410, AT4G26483, AT4G26488, AT4G26490, AT4G26540, AT4G26620, AT4G26660, AT4G26675, AT4G26701, AT4G26710, AT4G26770, AT4G26790, AT4G26810, AT4G26880, AT4G26920,
AT4G26950, AT4G27415, AT4G27435, AT4G27450, AT4G27560, AT4G27585, AT4G27590, AT4G27740, AT4G27885, AT4G27890, AT4G27980, AT4G28100, AT4G28150, AT4G28180, AT4G28181, AT4G28260, AT4G28300, AT4G28330, AT4G28380, AT4G28410, AT4G28770, AT4G28775, AT4G28780, AT4G28800, AT4G28811,
AT4G28940, AT4G29020, AT4G29033, AT4G29035, AT4G29100, AT4G29110, AT4G29270, AT4G29450, AT4G29580, AT4G29590, AT4G29600, AT4G29620, AT4G29640, AT4G29650, AT4G29654, AT4G29950, AT4G29960, AT4G29970, AT4G30020, AT4G30040, AT4G30090, AT4G30250, AT4G30330, AT4G30350, AT4G30500,
AT4G30620, AT4G30630, AT4G30770, AT4G30830, AT4G31000, AT4G31020, AT4G31030, AT4G31100, AT4G31240, AT4G31248, AT4G31250, AT4G31265, AT4G31280, AT4G31330, AT4G31360, AT4G31450, AT4G31460, AT4G31620, AT4G31630, AT4G31640, AT4G31660, AT4G31740, AT4G31830, AT4G32140, AT4G32290,
AT4G32330, AT4G32350, AT4G32480, AT4G32510, AT4G32600, AT4G32700, AT4G32750, AT4G32760, AT4G32780, AT4G32785, AT4G32990, AT4G33110, AT4G33160, AT4G33170, AT4G33370, AT4G33700, AT4G33820, AT4G33960, AT4G33985, AT4G34220, AT4G34270, AT4G34280, AT4G34540, AT4G34555, AT4G34588,
AT4G34630, AT4G34750, AT4G34975, AT4G35070, AT4G35080, AT4G35240, AT4G35360, AT4G35370, AT4G35380, AT4G35540, AT4G35660, AT4G35720, AT4G35725, AT4G35750, AT4G35987, AT4G36140, AT4G36268, AT4G36270, AT4G36430, AT4G36470, AT4G36520, AT4G36590, AT4G36840, AT4G36860, AT4G36970,
AT4G36988, AT4G37080, AT4G37100, AT4G37110, AT4G37180, AT4G37210, AT4G37220, AT4G37240, AT4G37250, AT4G37280, AT4G37380, AT4G37520, AT4G37530, AT4G37550, AT4G37608, AT4G37660, AT4G37690, AT4G37860, AT4G37900, AT4G38050, AT4G38052, AT4G38215, AT4G38250, AT4G38340, AT4G38380,
AT4G38480, AT4G38520, AT4G38780, AT4G38781, AT4G38790, AT4G38825, AT4G38980, AT4G39040, AT4G39170, AT4G39360, AT4G39380, AT4G39700, AT4G39750, AT4G39753, AT4G39820, AT4G39830, AT4G39840, AT4G39865, AT4G39870, AT4G39970, AT4G40040, AT4G40045, AT4G40080, AT5G01020, AT5G01030,
AT5G01050, AT5G01090, AT5G01110, AT5G01170, AT5G01200, AT5G01250, AT5G01365, AT5G01430, AT5G01440, AT5G01570, AT5G01660, AT5G01700, AT5G01710, AT5G01712, AT5G01720, AT5G01732, AT5G01910, AT5G01950, AT5G01960, AT5G01980, AT5G02330, AT5G02480, AT5G02550, AT5G02570, AT5G02580,
AT5G02760, AT5G02890, AT5G02930, AT5G02940, AT5G02950, AT5G03250, AT5G03310, AT5G03345, AT5G03380, AT5G03390, AT5G03480, AT5G03490, AT5G03560, AT5G03640, AT5G03870, AT5G04080, AT5G04120, AT5G04267, AT5G04310, AT5G04350, AT5G04500, AT5G04550, AT5G04710, AT5G04780, AT5G04860,
AT5G04980, AT5G05010, AT5G05020, AT5G05090, AT5G05300, AT5G05310, AT5G05420, AT5G05650, AT5G05820, AT5G05830, AT5G05840, AT5G05985, AT5G06043, AT5G06060, AT5G06120, AT5G06130, AT5G06330, AT5G06370, AT5G06380, AT5G06470, AT5G06480, AT5G06570, AT5G06610, AT5G06670, AT5G06685,
AT5G06730, AT5G07030, AT5G07040, AT5G07152, AT5G07260, AT5G07310, AT5G07322, AT5G07330, AT5G07360, AT5G07710, AT5G07790, AT5G07800, AT5G07810, AT5G07940, AT5G08090, AT5G08350, AT5G08480, AT5G08520, AT5G09300, AT5G09345, AT5G09445, AT5G09460, AT5G09461, AT5G09462, AT5G09463,
AT5G09655, AT5G09720, AT5G09800, AT5G09850, AT5G09960, AT5G10020, AT5G10040, AT5G10235, AT5G10278, AT5G10290, AT5G10460, AT5G10570, AT5G10700, AT5G10750, AT5G10820, AT5G10830, AT5G10890, AT5G10946, AT5G10970, AT5G10980, AT5G10990, AT5G11020, AT5G11130, AT5G11360, AT5G11370,
AT5G11470, AT5G11475, AT5G11500, AT5G11770, AT5G11780, AT5G11900, AT5G11990, AT5G12000, AT5G12150, AT5G12280, AT5G12360, AT5G12420, AT5G12890, AT5G12970, AT5G13210, AT5G13370, AT5G13410, AT5G13720, AT5G13760, AT5G13770, AT5G13880, AT5G14020, AT5G14030, AT5G14120, AT5G14210,
AT5G14370, AT5G14480, AT5G14495, AT5G14540, AT5G14850, AT5G14860, AT5G14920, AT5G14940, AT5G15000, AT5G15080, AT5G15260, AT5G15265, AT5G15390, AT5G15480, AT5G15560, AT5G15640, AT5G15660, AT5G15670, AT5G15750, AT5G15790, AT5G15845, AT5G15870, AT5G15880, AT5G15948, AT5G15950,
AT5G16010, AT5G16030, AT5G16090, AT5G16230, AT5G16360, AT5G16450, AT5G16460, AT5G16470, AT5G16500, AT5G16610, AT5G16680, AT5G17070, AT5G17073, AT5G17080, AT5G17233, AT5G17270, AT5G17440, AT5G17470, AT5G17600, AT5G17630, AT5G17760, AT5G17780, AT5G17840, AT5G17847, AT5G17850,
AT5G17960, AT5G17980, AT5G18037, AT5G18040, AT5G18130, AT5G18160, AT5G18310, AT5G18420, AT5G18460, AT5G18550, AT5G18600, AT5G18650, AT5G18720, AT5G18730, AT5G18740, AT5G18750, AT5G18840, AT5G18980, AT5G18990, AT5G19060, AT5G19257, AT5G19340, AT5G19473, AT5G19640, AT5G19700,
AT5G19920, AT5G19950, AT5G19960, AT5G20045, AT5G20090, AT5G20100, AT5G20120, AT5G20180, AT5G20440, AT5G20700, AT5G20810, AT5G20840, AT5G20940, AT5G20950, AT5G21090, AT5G21910, AT5G22090, AT5G22210, AT5G22310, AT5G22430, AT5G22530, AT5G22550, AT5G22730, AT5G22780, AT5G22791,
AT5G22810, AT5G22850, AT5G22860, AT5G22930, AT5G22990, AT5G23155, AT5G23170, AT5G23240, AT5G23350, AT5G23360, AT5G23370, AT5G23400, AT5G23405, AT5G23430, AT5G23460, AT5G23480, AT5G23760, AT5G23850, AT5G23890, AT5G23970, AT5G24000, AT5G24010, AT5G24155, AT5G24180, AT5G24220,
AT5G24390, AT5G24430, AT5G24570, AT5G24593, AT5G24620, AT5G24710, AT5G24735, AT5G24880, AT5G25030, AT5G25040, AT5G25050, AT5G25240, AT5G25280, AT5G25360, AT5G25410, AT5G25475, AT5G25770, AT5G25840, AT5G26050, AT5G26080, AT5G26090, AT5G26100, AT5G26190, AT5G26220, AT5G26300,
AT5G26330, AT5G26620, AT5G26630, AT5G26680, AT5G26730, AT5G26740, AT5G26749, AT5G26800, AT5G26848, AT5G27220, AT5G28040, AT5G28050, AT5G28052, AT5G28160, AT5G28237, AT5G28400, AT5G29054, AT5G29613, AT5G33330, AT5G33370, AT5G35450, AT5G35470, AT5G35525, AT5G35526, AT5G35580,
AT5G35603, AT5G35610, AT5G35970, AT5G36190, AT5G36200, AT5G36925, AT5G37160, AT5G37250, AT5G37310, AT5G37474, AT5G37560, AT5G37730, AT5G37840, AT5G37960, AT5G38000, AT5G38070, AT5G38155, AT5G38160, AT5G38170, AT5G38210, AT5G38270, AT5G38310, AT5G38570, AT5G38650, AT5G38790,
AT5G38820, AT5G38960, AT5G39010, AT5G39020, AT5G39230, AT5G39330, AT5G39380, AT5G39471, AT5G39480, AT5G39770, AT5G39785, AT5G39850, AT5G40270, AT5G40348, AT5G40400, AT5G40540, AT5G40620, AT5G40700, AT5G40710, AT5G40720, AT5G40855, AT5G40860, AT5G40960, AT5G40970, AT5G40980,
AT5G41050, AT5G41060, AT5G41100, AT5G41110, AT5G41140, AT5G41180, AT5G41250, AT5G41380, AT5G41470, AT5G41500, AT5G41605, AT5G41612, AT5G41620, AT5G41685, AT5G41730, AT5G41740, AT5G41750, AT5G41765, AT5G41770, AT5G41800, AT5G42200, AT5G42320, AT5G42360, AT5G42405, AT5G42430,
AT5G42504, AT5G42570, AT5G42660, AT5G42720, AT5G42895, AT5G43000, AT5G43180, AT5G43200, AT5G43210, AT5G43230, AT5G43490, AT5G43790, AT5G43830, AT5G43910, AT5G43960, AT5G44005, AT5G44080, AT5G44230, AT5G44260, AT5G44306, AT5G44350, AT5G44550, AT5G44565, AT5G44578, AT5G44720,
AT5G44770, AT5G44910, AT5G44973, AT5G45000, AT5G45120, AT5G45180, AT5G45190, AT5G45200, AT5G45275, AT5G45310, AT5G45320, AT5G45540, AT5G45720, AT5G45850, AT5G46010, AT5G46080, AT5G46310, AT5G46420, AT5G46710, AT5G46780, AT5G46810, AT5G46850, AT5G46874, AT5G46910, AT5G46920,
AT5G47060, AT5G47150, AT5G47170, AT5G47180, AT5G47380, AT5G47430, AT5G47435, AT5G47440, AT5G47510, AT5G47540, AT5G47610, AT5G47730, AT5G47740, AT5G47790, AT5G47900, AT5G47980, AT5G48060, AT5G48175, AT5G48200, AT5G48350, AT5G48385, AT5G48465, AT5G48490, AT5G48500, AT5G48605,
AT5G48640, AT5G48650, AT5G48657, AT5G48660, AT5G48750, AT5G48800, AT5G48860, AT5G49015, AT5G49040, AT5G49050, AT5G49170, AT5G49215, AT5G49280, AT5G49320, AT5G49334, AT5G49350, AT5G49410, AT5G49500, AT5G49530, AT5G49690, AT5G49700, AT5G49800, AT5G49850, AT5G49900, AT5G49950,
AT5G49960, AT5G50010, AT5G50011, AT5G50012, AT5G50120, AT5G50130, AT5G50150, AT5G50220, AT5G50410, AT5G50780, AT5G50801, AT5G50860, AT5G50900, AT5G50915, AT5G51190, AT5G51260, AT5G51270, AT5G51410, AT5G51470, AT5G51570, AT5G51780, AT5G51880, AT5G51920, AT5G51980, AT5G52070,
AT5G52270, AT5G52280, AT5G52430, AT5G52547, AT5G52580, AT5G52750, AT5G52882, AT5G52940, AT5G52975, AT5G53020, AT5G53050, AT5G53144, AT5G53240, AT5G53320, AT5G53330, AT5G53451, AT5G53486, AT5G53500, AT5G53570, AT5G53592, AT5G53730, AT5G53740, AT5G53750, AT5G53790, AT5G53840,
AT5G53880, AT5G54067, AT5G54148, AT5G54460, AT5G54580, AT5G54950, AT5G54980, AT5G55100, AT5G55140, AT5G55507, AT5G55510, AT5G55530, AT5G55750, AT5G55830, AT5G55860, AT5G55900, AT5G55950, AT5G55980, AT5G56040, AT5G56050, AT5G56060, AT5G56100, AT5G56120, AT5G56220, AT5G56365,
AT5G56430, AT5G56460, AT5G56480, AT5G56530, AT5G56690, AT5G56745, AT5G56790, AT5G56880, AT5G56920, AT5G57060, AT5G57130, AT5G57330, AT5G57391, AT5G57500, AT5G57580, AT5G57640, AT5G57710, AT5G57830, AT5G57840, AT5G57887, AT5G57970, AT5G58030, AT5G58120, AT5G58150, AT5G58160,
AT5G58340, AT5G58375, AT5G58390, AT5G58610, AT5G58640, AT5G58900, AT5G59000, AT5G59050, AT5G59110, AT5G59170, AT5G59360, AT5G59390, AT5G59460, AT5G59660, AT5G59770, AT5G60142, AT5G60150, AT5G60350, AT5G60370, AT5G60400, AT5G60530, AT5G60553, AT5G60630, AT5G60650, AT5G60680,
AT5G60700, AT5G61120, AT5G61190, AT5G61330, AT5G61390, AT5G61400, AT5G61412, AT5G61605, AT5G61610, AT5G61680, AT5G62080, AT5G62260, AT5G62560, AT5G62576, AT5G62620, AT5G62660, AT5G62890, AT5G62900, AT5G62910, AT5G63020, AT5G63063, AT5G63135, AT5G63180, AT5G63190, AT5G63260,
AT5G63680, AT5G63690, AT5G63710, AT5G63930, AT5G64030, AT5G64190, AT5G64320, AT5G64341, AT5G64342, AT5G64343, AT5G64401, AT5G65170, AT5G65180, AT5G65240, AT5G65440, AT5G65445, AT5G65490, AT5G65580, AT5G65600, AT5G65650, AT5G65660, AT5G65920, AT5G65980, AT5G66370, AT5G66440,
AT5G66500, AT5G66560, AT5G66580, AT5G66817, AT5G66820, AT5G66950, AT5G67000, AT5G67020, AT5G67040, AT5G67090, AT5G67120, AT5G67140, AT5G67170, AT5G67350, AT5G67460, AT5G67490, AT5G67550, AT5G67630, ATARD2, ATAUX2-11, ATBFRUCT1, AtCDC48C, ATCHX1, ATCRT1, ATCS,
ATCSA-1, ATCSLC08, ATCTH, ATDAD1, ATFP8, ATG18D, ATG18G, ATG2, ATGP4, ATH1, ATHB-15, AtHB23, ATK2, ATK4, ATL2, ATL4, ATL4H, ATL5, ATLP-1, ATM, ATMAK3, ATMND1, ATMPK13, ATMYC1, ATN,
AtNug2, ATPK7, ATPMEPCRD, ATPXG2, ATRZ-1A, AtRZ-1b, ATS2, AtS40-3, ATSAC1, ATSERAT3;1, ATSYTF, ATTPS6, ATU2AF65A, AUG4, AUG7, AVA-P2, B120, B160, BAG2, BAG6, BAM1, BAM2, BAM3, BAP2, BAS1,
BBX12, BBX13, BBX14, BBX15, BBX17, BBX19, BBX29, BBX8, BCA3, BCAT7, BCE2, BEE2, BEH3, BEL10, BET10, BETA-OHASE 1, BETA-OHASE 2, BETA-VPE, BG5, BGAL1, BGAL14, BGAL9, BGLU10, BGLU11, BGLU16,
BGLU2, BGLU28, BGLU40, BGLU41, BGLU47, BGLU7, BG_PPAP, bHLH104, bHLH115, bHLH121, BIK1, BIO2, BIP2, BLH11, BLH6, BLH7, BLI, BLT, BME3, BNS, BOB1, BON3, BOP2, BOU, BPC3,
BRCC36B, BRG3, BRH1, BRI1, BRIZ1, BRL1, BRL2, BRL3, BRX-LIKE3, BSK10, BSK11, BSK2, BSK5, BSK8, BSL1, BSL2, BTI2, BUBR1, BXL1, bZIP16, bZIP19, bZIP2, BZIP25, BZIP27, bZIP4,
bZIP5, BZIP53, bZIP58, bZIP68, bZIP7, BZIP9, BZO1, BZO2H3, BZS1, C/VIF1, C/VIF2, C2, CA2, CAB2, CAD1, CALS1, CalS7, CAND1, CARA, CASP, CASP3, CB5-C, CB5LP, CBF1, CBF4,
CBSX5, CCB1, CcdA, CCH, CCMH, CCP2, CCR1, cdc2cAt, CDF1, CDF2, CDKB1;2, CDKB2;2, CDPK6, CDPK9, CDS2, CDS4, CDT1, CER7, CERK1, CH1, CHI, CHR11, CHR38, CHUP1, CHX18,
CHX21, CHX24, chx28, CHX3, CIB1, CIB5, CID12, CID3, CID4, CIL, CIP1, CIPK1, CIPK15, CIPK2, CIPK21, CIPK4, CIPK8, CK1, CKA1, CKL13, ckl5, CKS, CKX1, CKX6, CLC-A,
CLE1, CLE16, CLE19, CLE26, CLE4, CLE41, CLE44, CLE45, CLE9, CLL2, CLPB2, CLPB3, CLPB4, CLPP3, CLT3, CML11, CML30, CMPG2, CNGC1, CNGC14, CNGC15, CNGC19, CNGC8, CNI1, CNX1,
CO, COL2, COP1, COPT3, COR27, CP12-1, CP5, cpHsc70-2, CPK1, CPK25, CPK32, CPK33, CPK5, CPK6, CPL1, Cpn60beta2, Cpn60beta3, CPR1, CR4, CRCK1, CRF1, CRF11, CRF4, CRF6, CRK1,
CRK10, CRK11, CRK18, CRK19, CRK2, CRK27, CRK3, CRK36, CRLK1, CRR3, CRR6, CRY2, CS26, CSLA01, CSLA02, CSLB03, CSLD2, CSLD6, CSN5A, CSN6B, CSP3, CSY2, CSY5, CT-BMY, CUC1,
CUC3, CUL1, CVP2, CWINV2, CXE12, CXE5, CYCA1;1, CYCA1;2, CYCA3;4, CYCB2;2, CYCB2;4, CYCB3;1, CYCD3;1, CYCD3;2, CYCP4;1, CYP51G1, CYP702A8, CYP705A12, CYP705A25, CYP708A2, CYP709B1, CYP711A1, CYP715A1, CYP71A25, CYP71B12,
CYP71B30P, CYP71B36, CYP71B38, CYP71B8, CYP722A1, CYP72A7, CYP76C3, CYP76C6, CYP77B1, CYP78A8, CYP78A9, CYP79A3P, CYP81D1, CYP81D4, CYP81D5, CYP81G1, CYP84A4, CYP86A2, CYP86A4, CYP94B3, CYP98A9, CYS2, CYTC-2, CZF1, D27,
DA1, DABB1, DAC, DAD1, DAG1, DAN1, DAR2, DBP1, DCL1, DCL3, DD11, DDI1, DECOY, DEG12, DEL1, DEL2, DELTA-OAT, DFC, DFL1, DFO, DGK2, DGK6, DGL, DGR1, DHDPS1,
DHNAT1, DHS1, DI21, DIC2, DIN11, DIR1, DJ1A, DJ1D, DL1C, DMP1, DMP7, DMT2, DOF2, DOT5, DPA, DPA4, DPD1, DPE1, DPL1, DPMS3, DRB4, DREB19, DREB2A, DREB2C, DRIP1,
DRNL, DRP4C, DRT101, DSEL, DTA2, DTA4, DUF6, DUF8, DUF9, DUR, DXPS1, E12A11, E2F3, EB1a, EBF1, EBS3, EC1.2, ECA1, ECA2, ECA4, ECIP1, ECT2, ECT3, EDA14, EDA18,
EDA21, EDA32, EDA40, EDE1, EDF3, EDL3, EDS5, EEL, EFE, EGY1, EHB1, EHD1, EIF2 BETA, EIF3A, EIF4A-2, EIF4A1, EIF4G, eIFiso4G2, EIL3, EIN2, EIN3, EIN4, ELF3, ELF4, ELF8,
ELIP1, ELIP2, ELO1, EM1, EMB1030, EMB1080, emb1138, emb1381, emb1427, emb1441, EMB1444, EMB1865, emb1997, EMB2279, EMB2369, EMB2719, emb2731, emb2746, EMB2752, EMB2756, EMB2763, EMB2794, EMB2799, EMB3006, EMB3011,
EMB3105, EMB3113, EMB3123, EMB3144, EML2, ENGase85B, ENODL14, ENODL15, ENODL16, ENODL4, ENODL9, ENT6, EP3, EPS1, ERD14, ERD15, ERD2, ERD4, ERD6, ERF104, ERF2, ERG28, ESE1, ESL1, ETO1,
EXL7, EXO70D1, EXO70F1, EXO70H4, EXO70H5, EXPA14, EXPA15, EXPA9, EXPB3, EXPB6, EXT3, F8H, FAB1C, FAB1D, FAC1, FAD2, FAF1, FAF2, FAF3, FAF4, FAP2, FAS1, FAS2, FBA4, FBH2,
FBH4, FBP7, FBS4, FBW2, Fes1A, FH6, FHL, FIP1, FIP1[V], FKBP13, FKD1, FLS6, FMA, FMO, FNR2, FOA1, FOLB2, FOLK, FPS1, FRA1, FRA8, FRD3, FRO8, FRS4, FRS5,
FRS7, FTIP1, FUR1, FUS12, FUS3, FUT11, FUT2, FWA, FZR2, G-TMT, G1, G18E, G2484-1, G6PD1, G6PD5, GA2OX2, GA2OX4, GAD4, GAE4, GAE6, GAI, GALS1, GALT1, GAMT2, GAPA-2,
GAT1_2.1, GATA1, GATA12, GATA23, GATA27, GATA3, GATA5, GATA6, GATA9, GATL10, GATL2, GATL5, GAUT1, GAUT12, GAUT14, GBF6, GDCH, GDH2, GDPD4, GDU2, GGPS2, GGT2, GH3.9, GH9B18, GH9B8,
GH9C2, GH9C3, GID1A, GID1B, GID1C, GL3, GLB1, GlcNAc1pUT1, GLIP3, GLIP4, GLK2, GLL22, GLN1.3, GLR2.1, GLR2.2, GLR2.4, GLR2.9, GLR3.6, GLTP2, GLU1, GLX1, GLX2-1, GLX2-5, GLYI8, GMII,
GNA1, GolS4, GONST4, GOX2, GPDHp, GPK1, GPP1, GPT1, GPX2, GPX4, GR-RBP3, GR1, GRF1, GRF3, GRF5, GRF6, GRF8, GRF9, GRI, GRL, GRP16, GRP2B, GS2, GSH1, GSK1,
GSL04, GSL05, GSL1, GSL11, GSL12, GSTF10, GSTF11, GSTF2, GSTL3, GSTT2, GSTU10, GSTU13, GSTU20, GSTU25, GSTU26, GSTU3, GSTU4, GT13, GTA2, GTL1, GulLO4, GUS1, GUS2, GUT1, GUT2,
H2AXA, HA11, HA3, HA6, HAB1, HAC5, HAE, HAM1, HAM4, HAP8, HAT1, HAT2, HAT3, HAT9, HB-12, HB-2, HB1, HB20, HB21, HB22, HB23, HB25, HB30, HB32, HB33,
HBP1, HCA2, HCF106, HCF164, HCHIB, HCS1, HDA14, HDA9, HDG1, HDG11, HDG12, HDG4, HDG8, HDG9, HEB1, HEMA2, HEMA3, HEMG2, HGO, HHP1, HIPP27, HIR2, HISN6B, HIT3, HK1,
HKT1, HL, HMA5, HMG, HMGB6, HMGS, HMT-1, HOL1, HON5, HPT1, HRB1, Hrd1B, HSC70-1, HSF1, HSF4, HSFA6B, HSFB4, HSL1, HSP1, HSP60, Hsp70-2, HSP81-3, Hsp81.4, HSPRO2, HTA11,
HTA2, HTA6, HUA2, HVA22A, HVA22B, HVA22F, HWS, HXK3, HYR1, IAA15, IAA16, IAA32, IAGLU, IAR4, ICK3, ICU2, IDD1, IDD11, IDD12, IDD14, IDD16, IDD2, IDD4, IDD7, IDH-III,
IDH-VI, IDH2, IDL1, IDN2, IIL1, ILL1, ILP1, ILR1, IMPA-5, IMPA-6, IMPA-7, INT4, INV-E, IP5PII, IQD12, IQD14, iqd15, IQD25, IQD28, IQD29, iqd32, iqd33, IQD5, IQD6, IRE1A,
IREG1, IREG2, IRT1, IRT3, IRX1, IRX15-L, ITN1, ITPK4, J8, JAL34, JAZ5, JMJ18, KAN2, KAN3, KAT1, KCO3, KCS10, KCS15, KCS18, KCS19, KCS9, KDTA, KEA1, KEA4, KICP-02,
KIN10, KINESIN-13A, KLCR2, KNAT4, KNAT5, KNAT7, KNATM, KNU, KP1, KPL, KRP6, KT1, KT2, KT5, KUOX1, KUP10, KUP6, LAC1, LAC8, LAG13, LARP1a, LAX1, LAZ1, LBD11, LBD15,
LBD21, LBD4, LBD42, LBD7, LBD8, LBO1, LCB1, LCR, LCR15, LCR23, LCR26, LCR27, LCR29, LCR30, LCR31, LCR33, LCR39, LCR40, LCR42, LCR47, LCR48, LCR54, LCR57, LCR59, LCR66,
LCR68, LCR69, LCR73, LCR82, LD, LDA, LEC2, LECRKA4.3, LEP, LFY, LGT8, LHCA4, LHCB2.1, LHW, LigB, LINC3, LIP1, LKP2, LNG1, LOG2, LOG4, LOG5, LOH2, LOJ, LOL2,
LOX3, LOX4, LOX5, LP1, LPP2, LPP4, LPPbeta, LPPepsilon1, LPPepsilon2, LPR1, LpxB, LpxK, LRX2, LSH2, LSH8, LSM6A, LST8-2, LTI30, LUG, LUH, LUP1, LYK2, LYM2, MAB1, MAC3A,
MAKR3, MAKR5, MAN1, MAP65-2, MAP65-7, MAP65-8, MAP70-2, MAP70-5, MAPKKK14, MAPKKK5, MAPKKK6, MAPR2, MAX2, MBD9, MC1, MC9, MCA1, MCM5, MEE23, MEE3, MEE32, MEE40, MEE44, MEE45, MEE5,
MEE55, MEE59, MEE65, MEE9, MEF21, MEF29, MEF7, MEKK1, MEO, MES10, MES11, MES14, MES16, MES3, MES5, MES7, MFDX2, MFP2, MGP1, MGT5, MIF2, MIOX5, MIR156d, MIR156g, MIR158b,
MIR159a, MIR159b, MIR160b, MIR160c, MIR162a, MIR162b, MIR166b, MIR166d, MIR166e, MIR166f, MIR167c, MIR168a, MIR169l, MIR172d, MIR172e, MIR391, MIR394b, MIR395a, MIR395b, MIR395d, MIR395e, MIR395f, MIR397a, MIR398a, MIR398b,
MIR399a, MIR399c, MIR402, MIR407, MIR417, MIR418, MIR776, MIR781a, MIR822, MIR831, MIR833a, MIR837, MIR848, MIR849, MIR853, MIR858a, MIR862, MIR866, MIR867, MKK3, MKK4, MKK7, ML1, ML2, MLH1,
MLO10, MLO12, MLO2, MLO6, MLP165, MLP328, MLP423, MNS2, MOB1-like, MOD1, MOS6, MP, MPC, MPK14, MPK20, MS5, MSD1, mSFC1, MSI1, MSL5, MSL6, MSL9, MSR1, MSRA5, MSRB2,
MT2A, MT2B, MTHFR2, mtLPD2, MTM2, MTO1, MTO2, MTO3, MUB1, MUB4, MUM2, MUTE, MYB0, MYB101, MYB102, MYB104, MYB107, MYB113, MYB118, MYB119, MYB16, MYB17, MYB3, MYB305, MYB33,
MYB36, MYB41, MYB49, MYB50, MYB55, MYB58, MYB59, MYB6, MYB60, MYB61, MYB63, MYB68, MYB7, MYB73, MYB80, MYB82, MYB84, MYB85, MYB86, MYBC1, MYC3, MYC4, MYR1, NAC004, NAC005,
NAC014, NAC024, NAC028, NAC032, NAC044, NAC049, NAC050, NAC052, NAC062, NAC073, NAC074, NAC075, NAC077, NAC083, NAC088, NAC090, NAC095, NAC096, NAC097, NAC101, NAC105, NADP-ME2, NADP-ME3, NADP-ME4, NAK,
NANA, NAP, NAP1;3, NAPRT1, NAR1, NAS4, NAT7, NAT8, NCBP, NCLPP7, NCRK, NDB1, NDB4, NdhL, NdhN, NDPK2, NEK4, NET1A, NET1C, NET1D, NF-YA2, NF-YA3, NF-YA5, NF-YA6, NF-YA8,
NF-YA9, NF-YB11, NF-YB12, NF-YB8, NF-YC11, NFU3, NFU4, NG1, NGA4, NHL25, NIK1, NIK3, NIMIN-2, NIP2;1, NKS1, NLP7, NMD3, NOL, NP1, NPG1, NPGR2, NPH4, NPQ4, NPR1, NPSN13,
NPU, NRAMP1, NRAMP2, NRB4, NRP1, NRPB3, NRPB6A, NRPD1A, NRPD1B, NRPD2B, NRT1.9, NS1, NSP1, NST-K1, NST1, NTL, NTL9, NTMC2T6.1, NTMC2T6.2, NUDT17, NUDT22, NUDT5, NUDT8, NUDX25, NUDX27,
NVL, OBP2, OCT1, OFP1, OFP17, OFP2, OFP5, OFP8, OLEO3, OMT1, OPS, ORC3, ORP4A, ORP4C, OSB4, OTP43, OVA1, OVA2, OVA5, OXS2, OXS3, PAB1, PAB5, PAD3, PAL3,
PAL4, PAO2, PAP1, PAP18, PAP19, PAP2, PAP20, PAP22, PAP25, PAP29, PARG2, PARP1, PARP2, PATL1, PBB2, PBE1, PBF1, PBL1, PBP1, PCS1, PDCB4, PDE135, pde194, PDE345, PDF2.1,
PDF2.5, PDIL1-4, PDIL1-5, PDLP1, PDLP7, PEI1, PERK1, PERK8, PEX11E, PFA-DSP2, PFD6, PFK5, PG1, PGDH, PGI1, PGIP1, PGK1, PGL5, PGP1, PGR3, PGR7, PGSIP3, PHB, PHB3, PHIP1,
PHL1, PHO1, Phox1, PHP, PHR1, PHS2, PHT1;5, PHT4;2, PHV, PHYE, PI, PIF3, PIF7, PIN3, PIN4, PIN6, PIP1;5, PIP1B, PIP1C, PIP2E, PIP5K2, PIP5K3, PIP5K4, PIP5K9, PIR121,
PIRL1, PIS2, PK1B, PKT3, PLA-I{gamma}1, PLC1, PLC9, PLDDELTA, PLIM2b, PLL1, PLL4, PLP3a, PLP6, PLR1, PMD2, PME5, PMI15, PNP-A, PnsB2, PnsB4, POL, POLD4, POLGAMMA1, POLGAMMA2, POR C,
PP2-A1, PP2-A10, PP2-A13, PP2-A2, PP2-B14, PP2-B5, PPa5, PPAN, PPC2, PPC3, PPL1, pPLAIIIbeta, PPX2, PR-1-LIKE, PRA1.B6, PRA1.F4, PRA1.G2, PRA1.H, PRAF1, PRE5, PRF1, PRK1, PRK2A, PRL, PRL1,
PROPEP2, PROT2, ProT3, PRR3, Prx37, PSBQA, PSD, PSD3, PSK1, PSK5, PSKR1, PSRP6, PSY1R, PTAC18, PTI1-4, PTL, PTM, PUB13, PUB17, PUB22, PUB23, PUB29, PUB43, PUM1, PUM11,
PUM17, PUM18, PUM4, PUM6, PUM8, PUP2, PUP5, PUP6, PUT1, PUX1, PUX3, PUX4, PWD, PWP2, PXY, PYD1, PYL4, PYL7, QRT3, QWRF2, RAB8, RABA1b, RABA1d, RABA1i, RABA2c,
RABA5E, RABC2b, RABG3B, RAC10, RAC3, RAC6, RAD23D, RAD4, RAD9, RALFL13, RALFL26, RALFL3, RanBPM, RAP2.2, RAP2.4, RBL14, RBL15, RBL2, RBL4, RBOHD, RBP-DR1, RCAR3, RCF3, RCI2A, RD26,
REM1, REM22, REV, RFL1, RGF1, RGF2, RGF5, RGL2, RGLG2, RGP1, RGS1, RHA1A, RHA2B, RHA3B, RHB1A, RHD1, RHD3, RHD6, RHL1, RHM3, RHS17, RIC1, RIC7, RIN4, RIP1,
RIP2, RIP4, RKP, RLK4, RLP24, RLP29, RLP34, RLP37, RLP38, RLP46, RLP48, RLP56, RMA2, RNS2, ROC5, ROC7, ROP9, ROPGEF11, ROPGEF13, ROPGEF5, ROS4, ROXY1, RPB5E, RPK2, RPL,
RPL12-B, RPL15, RPL9, RPN10, RPS14, RPS2, RPS28, RPS4, RPS6, RPT2, RPT5B, RPT6A, RR18, RR2, RR20, RR22, RRP41, RRS1, RS31a, RSH2, RSZ22, RTFL19, RTFL2, RTFL6, RUL1,
RUP1, RUXF, RXF12, SAC51, SAD1, SAG29, SAM-2, SAM1, SAP130a, SAR1, SBT4.12, SC3, SCAB1, SCE1, SCI1, SCL30, SCP2, SCPL15, scpl20, SCPL27, scpl28, scpl39, SCPL45, SCPL51, SCR,
SCRL21, SDE3, SDF2, SDG14, SDG29, SDH4, SDH8, SDP1-LIKE, SDP6, SDR1, SDR5, SDS, SE, SEH, SEOR1, SERK5, SETH3, SETH6, SFH3, SFR2, SGR5, SGR9, SHA, SHB, SHM7,
SHN1, SHP1, SHP2, SHV3, SHW1, SIAR1, SIG2, SIGA, SIGC, SIGE, SINAT2, SIP2;1, SIP4, SIR, SK1, SK13, SK14, SK2, SK41, SK9, SKIP2, SKIP5, SKL1, SKOR, SKS1,
sks17, sks18, sks8, sks9, SKU5, SLAH1, SLAH2, SLD2, SLK1, SLK2, SMO2-2, SMP2, SMT1, SNAP33, SNOR105, SNRK2.10, SNRK2.2, SNRK2.7, SOG1, SOL1, SON1, SOS2, SOS3, SP1L2, SP1L4,
SPA4, SPC98, SPDS1, SPH1, SPK1, SPL, SPL10, SPL15, SPL4, SPP1, SPPL4, SPS1, SPS3F, SPX3, SQS1, SR, SR34b, SRF1, SRF7, SRF8, SRG1, SRP3, ST2A, ST4C, STM,
STN1, STN8, STP2, STP4, STP6, STT3A, STY17, SUA, SUC5, SULTR1;3, SULTR4;1, SUP, SUR1, SUS3, SUS6, SUT4, SUVH1, SUVH5, SUVH9, SUVR2, SUVR4, SVL3, SWEET12, SWEET13, SWEET9,
SYD, SYP112, SYP23, SYP42, SYP72, SYTB, SYTD, TADA, TAF2, TAG1, TAP38, TAPX, TAR2, TAS1A, TAS1B, TAS3b, TBL1, TBL26, TBL28, TBL32, TBL35, TBL36, TBL39, TBL43, TBL8,
TBP2, TCP1, TCP20, TCP3, TCP4, TCP8, TCX2, TEL1, TES, TET5, TFIIB, TFL1, TGA9, TH8, TH9, THA1, THO1, THY-1, TIC110, Tic22-III, Tic32-IVa, TIFY8, TIM, TIM13, TIM17-2,
TIM8, TIP, TIP1;3, TIR1, TK1b, TKI1, TLP-3, TLP3, TLP8, TMAC2, TMK1, TMKL1, TMT2, tny, TO2, TOC120, TOC132, TOC34, TOE2, TOM20-3, TOM22-V, TOPP6, TPL, TPLATE, TPR10,
TPR12, TPR16, TPR2, TPS2, TPS4, TRE1, TRFL10, TRFL5, TRFL6, TRFL7, TRM11, TRM12, TRM13, TRM14, TRM15, TRM21, TRM24, TRM31, TRM7, TRM9, TRN2, TRP1, TSA1, TSL, TT12,
TT16, TT7, TT8, TTL1, TUA1, TUB2, TUBG1, TY1, TYRDC, U2.2, U2B'', U3B, UBC14, UBC29, UBC3, UBC30, UBC31, UBC35, UBC36, UBC6, UBL5, UBP13, UBP18, UBP20, UBP21,
UBP22, UBQ3, UGD1, UGD3, UGE1, UGE2, UGE3, UGP1, UGT71B5, UGT71C3, UGT72E2, UGT75B1, UGT76B1, UGT76C2, UGT76E1, UGT84B1, UGT85A1, ULT1, UMAMIT17, UMAMIT20, UMAMIT23, UMAMIT31, UMAMIT41, UMAMIT45, UNE12,
UNE15, UNE2, UNE6, UPB1, URH1, UTR2, UTr7, UVR3, VAMP713, VAMP721, VAMP725, VAMP727, VDAC2, VEL1, VGDH2, VHA-A2, VHA-A3, VIT1, VLN1, VLN2, VLN4, VPS22, VPS28-1, VPS34, VPS35C,
VPS46.2, VPS60.1, VTE5, WAK4, WAKL1, WAVE2, WAVE5, WAVH1, WHY1, WHY3, WIH1, WIH2, WIP1, WIP3, WLIM2b, WNK5, WNK7, WOX1, WOX13, WOX14, WOX4, WOX7, WOX8, WPP1, WRKY14,
WRKY15, WRKY17, WRKY20, WRKY21, WRKY23, WRKY25, WRKY28, WRKY29, WRKY30, WRKY39, WRKY4, WRKY51, WRKY59, WRKY65, WRKY66, WRKY8, WRKY9, WSIP2, WTF9, XBAT34, XBCP3, XCP1, XCP2, XERICO, XERO1,
XIF, XIG, XIJ, XIP1, XLG2, XLG3, XPB1, XTH10, XTH11, XTH14, XTH28, XTH29, XTH32, XTH33, XYL4, XYP2, YLS2, YSL3, YSL8, YUC9, ZAC, ZAT11, ZCF61, ZF14, ZFP8,
ZIF1, ZIFL1, ZIFL2, ZIGA4, ZIP1, ZIP6, ZIP7, ZML1, ZPR1, ZPR2

Regulon: DAG2 binding targets
Family: C2C2dof
Product: Dof-type zinc finger DNA-binding family protein
GEO sample: GSM1925192
